phosphatidic acid biosynthetic process
Canis lupus familiaris, Gene Ontology annotations

The chemical reactions and pathways resulting in the formation of phosphatidic acid, any derivative of glycerol phosphate in which both the remaining hydroxyl groups of the glycerol moiety are esterified with fatty acids.

Identifier: GO:0006654
Synonyms: phosphatidate biosynthesis; phosphatidic acid anabolism; phosphatidic acid biosynthesis; phosphatidic acid formation; phosphatidic acid synthesis
Parent terms: is a phosphatidic acid metabolic process; is a glycerophospholipid biosynthetic process
Aspect: biological process
Evidence codes: IBA biological aspect of ancestor; IEA electronic annotation

Genes annotated directly (1):
- DGKK (diacylglycerol kinase kappa): involved in, IBA

Genes annotated directly: involved in, IEA (8):
- ABHD8 (abhydrolase domain containing 8)
- DGKA (diacylglycerol kinase alpha)
- DGKE (diacylglycerol kinase epsilon)
- DGKQ (diacylglycerol kinase theta)
- LIPH (lipase H)
- LIPI (lipase I)
- PLD1 (phospholipase D1)
- PLD2 (phospholipase D2)

Genes annotated directly: involved in, IBA; IEA (6):
ABHD4, ABHD5, AGPAT1, AGPAT2, DGKG, PNPLA3
